Organism: Drosophila melanogaster
Source: Gene Ontology annotations (part 5 of 6)
Aspect: molecular function
Further genes annotated only to more specific terms: 1157
Evidence codes: IPI physical interaction; ISS sequence or structural similarity

Genes annotated directly, continued:
- ball: enables, IPI with l(2)gl PMID:31735666
- CG30001: enables, IPI with UniProtKB:B8A417 PMID:37061542
- HipHop: enables, IPI with cav PMID:20057353
- twe: enables, IPI with Cdk1 PMID:15575970; IPI with Cdk1 PMID:16603075
- Set1: enables, IPI with Hcf PMID:21694722
- Prosalpha1: enables, IPI with Prosalpha4 PMID:37061542; IPI with Prosalpha2 PMID:37061542; IPI with Prosalpha4 PMID:38944040; IPI with Prosalpha2 PMID:38944040
- E2f1: enables, IPI with Rbf (occurs in transcription repressor complex) PMID:15479636; IPI with Rbf (occurs in transcription repressor complex) PMID:15545624; IPI with l(3)mbt PMID:17517653; IPI with dom PMID:17517653; 3 more
- Nup35: enables, IPI with Nup154 PMID:22718353
- CLIP-190: enables, IPI with lva PMID:11076973; IPI with jar PMID:9472041
- His3:CG33854: enables, IPI with asf1 PMID:10591219; IPI with UniProtKB:Q92831 PMID:16322561; IPI with UniProtKB:Q92831 PMID:16415179; IPI with Scm PMID:17932512; 3 more
- AP-1mu (Adaptor Protein complex 1, mu subunit): enables, IPI with ttk PMID:37061542; IPI with Ravus PMID:37061542
- PGRP-SA: enables, IPI with GNBP1 PMID:17024181; IPI with GNBP1 PMID:18697931
- His1:CG33831: enables, IPI with Su(var)205 PMID:23559249; IPI with Su(var)3-9 PMID:23559249
- His3:CG33842 (histone H3): enables, IPI with asf1 PMID:10591219; IPI with UniProtKB:Q92831 PMID:16322561; IPI with UniProtKB:Q92831 PMID:16415179; IPI with Scm PMID:17932512; 3 more
- Ilk: enables, IPI with parvin PMID:38944040
- opa: enables, IPI with CG17376 PMID:37061542
- Cpsf73 (Cleavage and polyadenylation specificity factor 73): enables, IPI with Sym PMID:19450530
- Iswi: enables, IPI with Acf PMID:12192034; IPI with Chi PMID:16141224; IPI with tou PMID:16141224; IPI with Parp1 PMID:18922045; 1 more
- eIF4A: enables, IPI with bam PMID:19556547
- Rif1: enables, IPI with Pp1-87B PMID:26022086; IPI with Pp1-87B PMID:29746464; IPI with SuUR PMID:30277458
- CG18011: enables, IPI with Dlip1 PMID:14605208; IPI with Dlip1 PMID:38944040
- Asx: enables, IPI with tant (occurs in polytene chromosome) PMID:11397012; IPI with caly PMID:20436459
- NiPp1: enables, IPI with Pp1alpha-96A PMID:14605208; IPI with Pp1alpha-96A PMID:17007873
- Max: enables, IPI with Myc PMID:14605208; IPI with Myc PMID:17898168
- al (aristaless): enables, IPI with Ubx PMID:16455680
- beat-IV (beaten path IV): enables, IPI with side-VII PMID:23827685
- CG44247: enables, IPI with Su(var)205 (occurs in euchromatin; occurs in pericentric heterochromatin) PMID:21703449
- aurA: enables, IPI with bora PMID:16890155
- Sse (Separase): enables, IPI with thr PMID:11581162
- Rsbp15: enables, IPI with Cam PMID:14605208
- dpp: enables, IPI with dally PMID:17055473; IPI with Col4a1 PMID:18701888; IPI with vkg PMID:18701888
- Cdk5: enables, IPI with CycC PMID:15575970; IPI with CycC PMID:16603075
- Vps8: enables, IPI with car, car, dor, Vps16A PMID:27253064; IPI with dor PMID:27253064
- His4:CG33873: enables, IPI with asf1 PMID:10591219; IPI with UniProtKB:Q92831 PMID:16322561; IPI with UniProtKB:Q92831 PMID:16415179; IPI with UniProtKB:O94267 PMID:18579787
- mbt: enables, IPI with Cdc42 PMID:12490550
- lncRNA:roX2: enables, IPI with mle PMID:23084835
- Patj: enables, IPI with aPKC PMID:15302858
- Pdha (Pyruvate dehydrogenase E1 alpha subunit): enables, IPI with Pdhb PMID:14605208; IPI with Pdhb PMID:38944040
- PolZ2: enables, IPI with CG5708 PMID:15575970; IPI with Rrp1 PMID:16507570; IPI with CG5708 PMID:37061542
- CG7484: enables, IPI with UniProtKB:P38659 PMID:22665516
- Drep3: enables, IPI with UniProtKB:Q9U787 PMID:22850116; IPI with UniProtKB:Q9U787 PMID:23485826
- udd: enables, IPI with Polr1B PMID:24436420; IPI with TAF1B PMID:24436420; IPI with TAF1C-like PMID:24436420
- Ufd1: enables, IPI with Npl4 PMID:14605208; IPI with Npl4 PMID:38944040
- Hsp67Bc (Heat shock gene 67Bc): enables, IPI with Dlc90F PMID:14605208
- Cdk9: enables, IPI with CycT PMID:14605208; IPI with pgc PMID:18200011; IPI with CycT PMID:18200011; IPI with CycT PMID:38944040
- Grx3: enables, IPI with CG33672 PMID:14605208; IPI with CIAPIN1 PMID:37061542; IPI with CG33672 PMID:38944040; IPI with CIAPIN1 PMID:38944040
- Blos4: enables, IPI with CG15124 PMID:14605208; IPI with Dysb PMID:20015953; IPI with CG15124 PMID:37061542
- otk: enables, IPI with UniProtKB:O96681 PMID:11604138
- CG5708: enables, IPI with PolZ2 PMID:15575970; IPI with PolZ2 PMID:37061542
- ZC3H3: enables, IPI with Pabp2 PMID:19364924; IPI with sbr PMID:19364924; IPI with swm PMID:19364924
- moi: enables, IPI with Su(var)205 PMID:19181850; IPI with cav PMID:19181850
- Rho1: enables, IPI with Pkn PMID:10323867; IPI with Rac2 PMID:10323867; IPI with pbl PMID:10485851; IPI with Rok PMID:10570971; 2 more
- Hem: enables, IPI with Abi PMID:12900458; IPI with UniProtKB:B1Q236, HSPC300, Cyfip, SCAR PMID:24439377
- Sema1a: enables, IPI with PlexA PMID:16672342
- Alk: enables, IPI with cnk PMID:29066538
- His2B:CG33886: enables, IPI with UniProtKB:O15265 PMID:20634802
- His3:CG33833 (histone H3): enables, IPI with asf1 PMID:10591219; IPI with UniProtKB:Q92831 PMID:16322561; IPI with UniProtKB:Q92831 PMID:16415179; IPI with Scm PMID:17932512; 3 more
- dre4: enables, IPI with Ssrp PMID:20889714
- His3:CG33863: enables, IPI with asf1 PMID:10591219; IPI with UniProtKB:Q92831 PMID:16322561; IPI with UniProtKB:Q92831 PMID:16415179; IPI with Scm PMID:17932512; 3 more
- cic: enables, IPI with UniProtKB:P28482 PMID:17255944; IPI with rl PMID:17255944
- ed: enables, IPI with Grip PMID:16858411; IPI with tutl PMID:23827685; IPI with fred PMID:23827685
- Not3: enables, IPI with gw PMID:21981923; IPI with Gyf PMID:31114929
- CG13171: enables, IPI with Grx5 PMID:37061542; IPI with fws PMID:37061542; IPI with CG31638 PMID:37061542
- CG7148: enables, IPI with SkpB PMID:14605208; IPI with SkpB PMID:15575970; IPI with SkpB PMID:38944040
- ago: enables, IPI with Myc PMID:15182669; IPI with mi PMID:19723762
- CG6654: enables, IPI with ctp PMID:37061542
- rols: enables, IPI with mbc PMID:11709190; IPI with kirre PMID:11709190; IPI with Actn PMID:16699917; IPI with blow PMID:16699917; 1 more
- fu: enables, IPI with Sxl PMID:11526072; IPI with cos PMID:11839821; IPI with cos PMID:11914126; IPI with Sxl PMID:14597576; 9 more
- Nf-YA: enables, IPI with Nf-YC PMID:14605208; IPI with Nf-YC PMID:38944040
- sisA: enables, IPI with Bap60 PMID:16083904; IPI with UniProtKB:Q86PA6 PMID:7651341
- Drep2: enables, IPI with Drep1 PMID:14605208; IPI with Drep3 PMID:22850116; IPI with Drep3 PMID:23485826; IPI with Drep1 PMID:23485826
- Vrp1: enables, IPI with WASp PMID:14605208; IPI with WASp PMID:38944040
- gukh: enables, IPI with dlg1 PMID:11937021; IPI with dlg1 PMID:16982606
- CG9933: enables, IPI with Pp1-87B PMID:14605208; IPI with Pp1-87B PMID:17007873; IPI with Pp1-87B PMID:38944040
- Cby: enables, IPI with DZIP1 (occurs in ring centriole) PMID:33370260
- prtp: enables, IPI with drpr PMID:19927123
- EcR: enables, IPI with rig PMID:14645129; IPI with usp PMID:22628309; IPI with Nup98-96 (happens during response to ecdysone) PMID:28366641
- ebd1: enables, IPI with arm PMID:21399610; IPI with pan PMID:21399610; IPI with UniProtKB:Q9D0P5 PMID:21399610
- CG13175: enables, IPI with CG31142 PMID:38944040
- GstD7: enables, IPI with GstD1 PMID:38944040; IPI with GstD8 PMID:38944040; IPI with GstD10 PMID:38944040
- Pkn: enables, IPI with Rac1 PMID:10323867; IPI with Rho1 PMID:10323867; IPI with Rac2 PMID:10323867; IPI with Rac1 PMID:17507675; 1 more
- CG1542: enables, IPI with CG11583 PMID:37061542; IPI with CG11583 PMID:38944040
- kst: enables, IPI with AnxB9 PMID:21878499
- kappaB-Ras: enables, IPI with cact PMID:10657303
- gcm: enables, IPI with hkb PMID:16362045
- S6kII: enables, IPI with rl PMID:16763554
- Rab2: enables, IPI with TBC1D16 PMID:14605208; IPI with Gmap, Golgin245, GCC88, GCC185 PMID:19001129; IPI with BicD PMID:25453831; IPI with Golgin104 PMID:25453831; 5 more
- Trmt6: enables, IPI with Trmt61 PMID:19079254; IPI with Trmt61 PMID:38944040
- disco: enables, IPI with DIP1 PMID:12829713; IPI with dimm PMID:30995488
- DIP-zeta: enables, IPI with dpr13 PMID:23827685; IPI with dpr16 PMID:23827685; IPI with cDIP PMID:23827685; IPI with dpr19 PMID:23827685; 2 more
- PolD1: enables, IPI with PCNA2 PMID:17087725; IPI with PolD2, PolD3 PMID:31100062
- NetB: enables, IPI with UniProtKB:Q94538 PMID:23827685
- ced-6: enables, IPI with drpr PMID:16772168
- CycD: enables, IPI with Cdk4 PMID:10970847
- Nuf2: enables, IPI with Spc25 PMID:17333235
- kibra: enables, IPI with ex PMID:20159598; IPI with Mer PMID:20159598; IPI with hpo PMID:20159598; IPI with sav PMID:20159598
- Polr2G: enables, IPI with Polr2D PMID:12482983
- mv: enables, IPI with Rab5 PMID:33725482; IPI with msps PMID:33725482
- pzg: enables, IPI with Chro, Nup98-96, MBD-R2 PMID:25310983
- Khc: enables, IPI with Klc PMID:14605208; IPI with Klc PMID:20547877; IPI with UniProtKB:Q99689 PMID:20547877; IPI with Klc PMID:38944040
- cno: enables, IPI with N PMID:17183697; IPI with dsh PMID:17183697; IPI with Ran PMID:22024168; IPI with dsh PMID:38944040
- Syx4: enables, IPI with Snap29 PMID:14605208; IPI with Snap29 PMID:38944040
- kon: enables, IPI with Grip PMID:18039972
- CG14543: enables, IPI with RpS26 PMID:14605208; IPI with RpS26 PMID:19079254
- fred (friend of echinoid): enables, IPI with ed PMID:23827685
- beat-Vc (beaten path Vc): enables, IPI with side-VI PMID:23827685
- comm: enables, IPI with Nedd4 PMID:12165468; IPI with Nedd4 PMID:16531238; IPI with Nedd4 PMID:17074801
- Vha26: enables, IPI with Vha13 PMID:14605208; IPI with Vha13 PMID:37061542; IPI with Vha13 PMID:38944040
- EMC2B: enables, IPI with EMC8-9 PMID:14605208
- babo: enables, IPI with put (part of BMP signaling pathway) PMID:9887103
- His2B:CG33882: enables, IPI with UniProtKB:O15265 PMID:20634802
- Dcr-2: enables, IPI with r2d2 (occurs in RISC complex) PMID:15985611; IPI with Ars2 PMID:19632183; IPI with r2d2 (occurs in RISC complex) PMID:38944040
- DZIP1: enables, IPI with Cby (occurs in ring centriole) PMID:33370260; IPI with Rab8 (occurs in ciliary base) PMID:33370260; IPI with Cep290 PMID:33370260
- Scm: enables, IPI with corto PMID:12771214; IPI with UniProtKB:P02299 PMID:17932512; IPI with Sfmbt PMID:19494831; IPI with ph-p PMID:19494831; 1 more
- AIMP2: enables, IPI with AspRS PMID:14605208; IPI with AspRS PMID:19079254; IPI with AspRS PMID:38944040
- Met: enables, IPI with Fs(2)Ket PMID:27979731
- dnd: enables, IPI with BBS5 PMID:37061542
- Ubc4: enables, IPI with Rpn10 PMID:11862484; IPI with synr PMID:37061542; IPI with CG32486 PMID:37061542; IPI with CG32486 PMID:38944040
- woc: enables, IPI with row PMID:18981478; IPI with HP1c PMID:18981478; IPI with HP1c PMID:19352434
- Pli: enables, IPI with pll PMID:10330490; IPI with RhoGAP18B PMID:14605208; IPI with RhoGAP18B PMID:37061542
- Orco: enables, IPI with Or43a PMID:16402857
- Dad1: enables, IPI with SsRbeta PMID:37061542; IPI with SsRbeta PMID:38944040
- His1:CG33849: enables, IPI with Su(var)205 PMID:23559249; IPI with Su(var)3-9 PMID:23559249
- BBS5: enables, IPI with CycK PMID:15575970; IPI with CycK PMID:37061542; IPI with dnd PMID:37061542
- Trax: enables, IPI with trsn PMID:14605208; IPI with trsn PMID:21552261; IPI with trsn PMID:38944040
- loco: enables, IPI with Galphai PMID:10079238; IPI with Galphai PMID:15937221
- bru1: enables, IPI with apt PMID:10021333; IPI with orb PMID:12538512
- CkIalpha (Casein kinase Ialpha): enables, IPI with cos PMID:15691767
- Raf: enables, IPI with Dsor1 PMID:16600911; IPI with Src64B PMID:18494562; IPI with Dsor1 PMID:18494562; IPI with cnk PMID:9814705
- trpl: enables, IPI with Trpgamma PMID:10896160; IPI with inaD PMID:11514552; IPI with Fkbp59 PMID:11514552
- Trim9: enables, IPI with fra PMID:22084112; IPI with pico PMID:22084112
- Delta: enables, IPI with N PMID:10935637; IPI with mib1 PMID:15829515
- MED4: enables, IPI with MED6 PMID:11259581; IPI with MED20 PMID:12021283; IPI with MED31 PMID:12021283; IPI with MED6 PMID:12021283; 6 more
- Nprl3: enables, IPI with Nprl2 PMID:24786828; IPI with Wdr24 PMID:27166823; IPI with Wdr24 PMID:38944040
- Gyf: enables, IPI with Not1, PAN2, Not3, twin PMID:31114929; IPI with eIF4EHP PMID:31114929; IPI with me31B PMID:31114929
- bon: enables, IPI with fru PMID:22682252
- ATPsynC (ATP synthase, subunit C): enables, IPI with ft PMID:25215488
- bora: enables, IPI with aurA PMID:16890155; IPI with ctp PMID:37061542; IPI with ctp PMID:38944040
- pav: enables, IPI with 14-3-3epsilon PMID:32022690
- thoc5 (thoc5): enables, IPI with piwi PMID:28472469
- cup: enables, IPI with me31B PMID:14605208; IPI with eIF4E1 PMID:14685270; IPI with smg PMID:14685270; IPI with me31B PMID:14723848; 2 more
- Prosalpha7: enables, IPI with Prosalpha6T PMID:19079254; IPI with Prosalpha6T PMID:38944040
- DIP1: enables, IPI with disco PMID:12829713; IPI with Ubx PMID:15039447; IPI with lwr PMID:37061542
- Schip1: enables, IPI with Tao PMID:26954546
- RPA2: enables, IPI with RPA3 PMID:14605208; IPI with RPA3 PMID:15575970; IPI with RPA3 PMID:38944040
- Lamtor4: enables, IPI with Lamtor5 PMID:38944040; IPI with Lamtor1 PMID:38944040
- His4r: enables, IPI with asf1 PMID:10591219; IPI with UniProtKB:Q92831 PMID:16322561; IPI with UniProtKB:Q92831 PMID:16415179; IPI with UniProtKB:O94267 PMID:18579787
- CG11125: enables, IPI with Cdlc2 PMID:14605208; IPI with Cdlc2 PMID:37061542; IPI with Cdlc2 PMID:38944040
- hkb: enables, IPI with gcm PMID:16362045
- fy: enables, IPI with in PMID:25072625
- Su(fu): enables, IPI with ci PMID:14605208; IPI with ci PMID:14611647; IPI with ci PMID:19955409; IPI with ci PMID:24217340
- Fkbp39: enables, IPI with Chd64 PMID:17956872
- Dera: enables, IPI with CG15717 PMID:14605208; IPI with CG15717 PMID:38944040
- Paris: enables, IPI with park PMID:32138754
- emc: enables, IPI with sc PMID:14605208; IPI with sc PMID:30995488; IPI with sc PMID:9371806
- Ank2: enables, IPI with ttk PMID:37061542
- Myo10A (Myosin 10A): enables, IPI with Hsp26 PMID:18045836; IPI with crp PMID:18045836; IPI with shg PMID:18045836; IPI with alphaTub84D PMID:18045836; 21 more
- Nup154: enables, IPI with cup PMID:17277377; IPI with Nup93-1 PMID:22718353; IPI with Nup54 PMID:22718353; IPI with Nup35 PMID:22718353
- His2B:CG33876: enables, IPI with UniProtKB:O15265 PMID:20634802
- Thor: enables, IPI with eIF4E1 PMID:22068330; IPI with eIF4E1 PMID:25294943; IPI with eIF4E1 PMID:36638908
- Phlpp: enables, IPI with Akt PMID:15808505
- tkv: enables, IPI with fu PMID:21145463; IPI with Smurf PMID:21145463; IPI with Fkbp12 PMID:8756725
- CG14480: enables, IPI with REG PMID:38944040
- Kpc1: enables, IPI with Kpc2 PMID:33378371
- Ars2: enables, IPI with Dcr-2 PMID:19632183; IPI with Cbp20 PMID:19632183; IPI with pasha PMID:19632183
- CG12868: enables, IPI with CG42363 PMID:37061542
- pnut: enables, IPI with sip1 PMID:11884525; IPI with Hil PMID:15818553
- melt: enables, IPI with foxo PMID:16054033
- Dsor1 (Downstream of raf1): enables, IPI with Raf PMID:16600911; IPI with Raf PMID:18494562
- Chmp1: enables, IPI with Ist1 PMID:37061542; IPI with Ist1 PMID:38944040
- fax: enables, IPI with spir PMID:25294943
- LSm1: enables, IPI with CG10418 PMID:14605208; IPI with CG10418 PMID:38944040
- mxt (mextli): enables, IPI with CG13124 PMID:14605208
- Arr2: enables, IPI with ninaE PMID:15014127
- alpha-Cat: enables, IPI with arm PMID:17113272; IPI with arm PMID:23417122; IPI with arm PMID:38944040; IPI with arm PMID:9635189
- Socs44A: enables, IPI with EloC PMID:14605208; IPI with EloC PMID:38944040
- Wdr37: enables, IPI with KrT95D PMID:14605208; IPI with KrT95D PMID:38944040
- CG15676: enables, IPI with Pfdn2 PMID:14605208; IPI with Pfdn5 PMID:37061542; IPI with Pfdn2 PMID:37061542
- wisp: enables, IPI with UniProtKB:Q24433 PMID:18434412
- MRG15: enables, IPI with Cap-H2 PMID:23821596
- Hsepi: enables, IPI with Hs2st, Hs6st PMID:24133213
- mys: enables, IPI with rhea PMID:16569666
- dpr7: enables, IPI with dpr3 PMID:23827685; IPI with cDIP PMID:23827685; IPI with DIP-theta PMID:23827685; IPI with DIP-eta PMID:23827685
- Prosalpha4: enables, IPI with Prosbeta5 PMID:19079254; IPI with Prosbeta5 PMID:25294943; IPI with Prosalpha5 PMID:37061542; IPI with UniProtKB:Q9XZJ4 PMID:37061542; 3 more
- caps: enables, IPI with CG5541 PMID:23827685
- Dfd: enables, IPI with exd PMID:9878063
- imd: enables, IPI with Fadd PMID:12433364; IPI with pirk PMID:18688280
- ato: enables, IPI with UniProtKB:Q91YV0 PMID:17878293
- Hrb27C: enables, IPI with glo PMID:19013444
- MED17: enables, IPI with MED20 (occurs in mediator complex) PMID:12021283; IPI with MED6 PMID:12021283; IPI with MED6 (occurs in mediator complex) PMID:12021283; IPI with MED22 PMID:12021283; 5 more
- ND-42: enables, IPI with Hsp83, sicily PMID:23509070
- Cdc37: enables, IPI with UniProtKB:P91656 PMID:15575970; IPI with E(spl)mdelta-HLH PMID:15575970; IPI with Su(dx) PMID:15575970; IPI with UniProtKB:P91656 PMID:22068330; 2 more
- His2A:CG33826 (histone H2A): enables, IPI with cid PMID:17676993
- Panx (Panoramix): enables, IPI with piwi PMID:26472911; IPI with Nxt1, nxf2 PMID:31219034; IPI with nxf2 PMID:31219034; IPI with Nxt1, piwi, nxf2 PMID:31368590; 3 more
- CG5819: enables, IPI with CG1504 PMID:23827685
- pyd (polychaetoid): enables, IPI with UniProtKB:Q9N9Y9 PMID:18971929
- HP1c: enables, IPI with woc PMID:18981478; IPI with row PMID:18981478; IPI with row PMID:19352434
- sotv: enables, IPI with ttv PMID:14998928
- CG6959 (uncharacterized protein): enables, IPI with Lac PMID:23827685
- cos: enables, IPI with ci (occurs in cytoplasm) PMID:11090136; IPI with Sxl PMID:11526072; IPI with ci (occurs in cytoplasm) PMID:11914126; IPI with fu PMID:11914126; 11 more
- NKAIN: enables, IPI with nrv1 PMID:17606467
- Ubr3: enables, IPI with cos PMID:27195754
- sals: enables, IPI with SNRPG PMID:38944040
- Hsc70-3: enables, IPI with Fic PMID:25395623; IPI with Fic PMID:29089387
- klhl10: enables, IPI with Cul3 PMID:17880263; IPI with Bruce PMID:17880263
- sinah: enables, IPI with UniProtKB:O77291 PMID:12842007; IPI with CG2147 PMID:14605208; IPI with Eb1 PMID:14605208; IPI with ttk PMID:37061542
- Smox: enables, IPI with vis PMID:14645536; IPI with Ubx PMID:16455680
- heca (headcase): enables, IPI with unk PMID:14605208; IPI with unk PMID:22068330; IPI with unk PMID:38944040
- Cyfip: enables, IPI with Rac1 PMID:12818175; IPI with Fmr1 PMID:12818175; IPI with UniProtKB:Q24150 PMID:15269173; IPI with UniProtKB:B1Q236, Hem, HSPC300, SCAR PMID:24439377
- Cul1: enables, IPI with SkpA PMID:17099689; IPI with Rca1 PMID:17099689; IPI with mi PMID:19723762
- Pof: enables, IPI with egg PMID:17652514
- flfl: enables, IPI with mira PMID:19204120
- Jheh2: enables, IPI with Pvr, Cpr, Jheh1, Gp93 PMID:30917324
- CadN: enables, IPI with arm PMID:9635189
- Hmu: enables, IPI with Pvr, Cpr, Jheh1, Jheh2 PMID:30917324
- Rpp20: enables, IPI with SA2 PMID:14715275; IPI with Smn PMID:14715275
- msd1: enables, IPI with dgt6 PMID:19369198; IPI with dgt6 PMID:38944040
- His1:CG33843: enables, IPI with Su(var)205 PMID:23559249; IPI with Su(var)3-9 PMID:23559249
- sip2: enables, IPI with Septin1 PMID:11884525; IPI with Septin2 PMID:11884525
- DIP-theta: enables, IPI with dpr7 PMID:23827685; IPI with dpr2 PMID:23827685; IPI with dpr3 PMID:23827685; IPI with UniProtKB:Q8T603 PMID:23827685; 2 more
- kek1: enables, IPI with Egfr PMID:23827685
- Klp61F: enables, IPI with Wee1 PMID:19800237
- gus: enables, IPI with vas PMID:12479811; IPI with UniProtKB:O96757 PMID:12767830; IPI with vas PMID:16498413; IPI with UniProtKB:P83940 PMID:16498413; 3 more
- slx1: enables, IPI with mus312 PMID:19595722; IPI with mus312 PMID:19596236
- Trpgamma: enables, IPI with trp PMID:10896160; IPI with trpl PMID:10896160
- strat: enables, IPI with Rab8 PMID:28228250; IPI with Rab10 PMID:37061542; IPI with Rab8 PMID:37061542; IPI with Rab10 PMID:38944040
- blow: enables, IPI with rols PMID:16699917
- rept: enables, IPI with pont PMID:14605208; IPI with pont PMID:16087886; IPI with Myc PMID:16087886; IPI with pont PMID:16618800; 1 more
- Nup54: enables, IPI with Nup154 PMID:22718353
- ix: enables, IPI with MED8 PMID:19079254; IPI with MED8 PMID:38944040
- barr: enables, IPI with ph-p PMID:11172718
- Sox21a: enables, IPI with chinmo PMID:30995488
- parvin: enables, IPI with Ilk PMID:38944040
- CG15468: enables, IPI with CG14818 PMID:14605208; IPI with CG14818 PMID:37061542
- CG4781 (uncharacterized protein): enables, IPI with CG7702 PMID:23827685; IPI with CG7702 PMID:38944040
- Lhr (Lethal hybrid rescue): enables, IPI with Hmr PMID:24239514; IPI with Hmr PMID:24651406
- zld: enables, IPI with bi PMID:23891688
- z: enables, IPI with mor PMID:10809665; IPI with FB:FBgn0041729 PMID:10809665; IPI with Bap170 PMID:10809665; IPI with lwr PMID:14605208
- CG8272: enables, IPI with SkpB PMID:15575970; IPI with SkpB PMID:37061542
- wdb: enables, IPI with CycG PMID:14605208; IPI with CycG PMID:15575970; IPI with Pp2A-29B PMID:37061542; IPI with tant PMID:37061542; 2 more
- escl: enables, IPI with E(z) PMID:16537908
- SmE: enables, IPI with SmF PMID:14605208; IPI with LSm7 PMID:14605208; IPI with SmF PMID:37061542; IPI with LSm7 PMID:37061542; 1 more
- Vinc: enables, IPI with CAP PMID:14605208; IPI with Pax PMID:14605208; IPI with Pax PMID:37061542
- PGRP-LE: enables, IPI with pirk PMID:18688280
- Pp1-87B: enables, IPI with Nop17l PMID:14605208; IPI with I-2 PMID:14605208; IPI with CG9933 PMID:14605208; IPI with Nop17l PMID:17007873; 6 more
- ana1: enables, IPI with Cep135 PMID:26595382; IPI with asl PMID:26595382
- CG13807: enables, IPI with Rnmt PMID:37061542; IPI with Rnmt PMID:38944040
- Psn: enables, IPI with spdo PMID:23609534
- His2B:CG17949 (histone H2B): enables, IPI with UniProtKB:O15265 PMID:20634802
- His2B:CG33892: enables, IPI with UniProtKB:O15265 PMID:20634802
- Atg6: enables, IPI with Rpt6 PMID:14605208
- CG12822: enables, IPI with CG5446 PMID:38944040
- GstE6: enables, IPI with GstE7 PMID:37061542; IPI with GstE5 PMID:38944040; IPI with GstE7 PMID:38944040
- CG3473: enables, IPI with Uev1A PMID:37061542
- CG2712: enables, IPI with CG7824 PMID:14605208
- MED10: enables, IPI with MED4 PMID:15477388
- cpb (capping protein beta): enables, IPI with cpa PMID:14605208; IPI with cpa PMID:38944040
- Nelf-E: enables, IPI with Hsp83 PMID:22579285
- MED19: enables, IPI with CG10086 PMID:14605208; IPI with CG10086 PMID:37061542; IPI with CG2017 PMID:37061542; IPI with CG2017 PMID:38944040
- side-VI: enables, IPI with hig PMID:23827685; IPI with beat-Vb PMID:23827685; IPI with beat-Va PMID:23827685; IPI with beat-Vc PMID:23827685
- MED30 (Mediator complex subunit 30): enables, IPI with MED6 PMID:12021283; IPI with MED17 PMID:12021283
- Dcr-1: enables, IPI with AGO2 PMID:11498593; IPI with Fmr1 PMID:12368261; IPI with AGO1 PMID:15231716; IPI with loqs (occurs in RISC complex) PMID:15918769; 5 more
- CG5567: enables, IPI with CG5577 PMID:37061542; IPI with CG5577 PMID:38944040
- THG: enables, IPI with snf PMID:14605208
- CG8736: enables, IPI with Nmda1 PMID:37061542
- Rpn8: enables, IPI with Rpn11 PMID:14605208; IPI with Rpn9 PMID:19079254; IPI with Rpn11 PMID:19079254; IPI with Rpn9 PMID:38944040; 1 more
- pk: enables, IPI with dsh PMID:12015986; IPI with Vang PMID:12941693
- Dph1: enables, IPI with Dph2 PMID:14605208; IPI with Dph2 PMID:37061542; IPI with Dph2 PMID:38944040
- CG13220: enables, IPI with pan PMID:37061542
- Ubqn: enables, IPI with Rpn10 PMID:19079254; IPI with Rpn10 PMID:21973017
- park: enables, IPI with Marf PMID:20194754; IPI with Marf PMID:24898855; IPI with Paris PMID:32138754
- kipf: enables, IPI with rhi (occurs in nucleus) PMID:14605208; IPI with rhi (occurs in nucleus) PMID:36193674
- CG34026: enables, IPI with CG34324 PMID:38944040
- not: enables, IPI with Sgf11 PMID:18188155
- Nop17l: enables, IPI with Pp1-87B PMID:14605208; IPI with Pp1alpha-96A PMID:14605208; IPI with Pp1-87B PMID:17007873; IPI with Pp1alpha-96A PMID:17007873; 2 more
- mad2: enables, IPI with Mgtor PMID:19273613
- DIP-beta: enables, IPI with dpr11 PMID:23827685; IPI with cDIP PMID:23827685; IPI with dpr9 PMID:23827685; IPI with dpr6 PMID:23827685; 1 more
- CG13733: enables, IPI with CG15059 PMID:14605208
- wgn: enables, IPI with egr PMID:12084706; IPI with Traf6 PMID:12176339
- CanB2: enables, IPI with sra PMID:16860743; IPI with sra PMID:22421435
- His4:CG33897: enables, IPI with asf1 PMID:10591219; IPI with UniProtKB:Q92831 PMID:16322561; IPI with UniProtKB:Q92831 PMID:16415179; IPI with UniProtKB:O94267 PMID:18579787
- CG5446: enables, IPI with CCDC53 PMID:37061542; IPI with HSPC300 PMID:38944040; IPI with CG12822 PMID:38944040; IPI with CCDC53 PMID:38944040
- Hcf: enables, IPI with Chrac-14 PMID:20813260; IPI with Set1 PMID:21694722; IPI with Chrac-14 PMID:38944040
- PAN3: enables, IPI with PAN2 PMID:14605208; IPI with gw PMID:21981923; IPI with PAN2 PMID:24880343; IPI with Gyf PMID:31114929; 1 more
- Gga: enables, IPI with Lerp PMID:15664992
- stau: enables, IPI with mira PMID:26423004
- His2B:CG33868: enables, IPI with UniProtKB:O15265 PMID:20634802
- ena: enables, IPI with Lar PMID:10069336; IPI with Abl PMID:10220404; IPI with UniProtKB:P05480 PMID:10220404; IPI with chic PMID:10220404; 3 more
- Vang: enables, IPI with pk PMID:12941693
- CG7702: enables, IPI with CG4781 PMID:23827685; IPI with CG13506 PMID:23827685; IPI with CG4781 PMID:38944040
- CG5359: enables, IPI with Dlc90F PMID:14605208; IPI with Dlc90F PMID:37061542
- pgc: enables, IPI with Cdk9 PMID:18200011
- vkg: enables, IPI with dpp PMID:18701888; IPI with sog PMID:18701888
- Apc2 (Adenomatous polyposis coli 2): enables, IPI with dia PMID:19279137; IPI with Kap3 PMID:19279137
- Tl: enables, IPI with Myd88 PMID:11606776; IPI with Myd88 PMID:11743586; IPI with Tehao PMID:11881810; IPI with wek PMID:16782008; 1 more
- Myc: enables, IPI with Max PMID:14605208; IPI with ago PMID:15182669; IPI with rept PMID:16087886; IPI with pont PMID:16087886; 3 more
- TP53INP: enables, IPI with Atg8b PMID:14605208; IPI with Atg8a PMID:14605208; IPI with Atg8b PMID:37061542; IPI with Atg8a PMID:37061542
- uex: enables, IPI with PRL-1 PMID:31404830; IPI with PRL-1 (occurs in plasma membrane) PMID:31404830
- Gcn5 (Gcn5 acetyltransferase): enables, IPI with Ada2a (occurs in histone acetyltransferase complex) PMID:12482983; IPI with Ada2b (occurs in histone acetyltransferase complex) PMID:12482983; IPI with Ada2b PMID:15340070; IPI with Ada2b (occurs in histone acetyltransferase complex) PMID:18034162
- Galphao: enables, IPI with pins PMID:16617104; IPI with Dhit PMID:24560274; IPI with pins PMID:38944040
- et: enables, IPI with dome PMID:20689801
- mod: enables, IPI with nej PMID:11854460
- mnb: enables, IPI with wts PMID:23955303; IPI with wap PMID:23955303; IPI with wap PMID:38944040
- pds5: enables, IPI with Haspin PMID:32750047
- Rbf: enables, IPI with E2f2 PMID:11511545; IPI with Snr1 PMID:12093739; IPI with Dp (occurs in transcription repressor complex) PMID:15479636; IPI with E2f1 (occurs in transcription repressor complex) PMID:15479636; 3 more
- lncRNA:Vinr: enables, IPI with lncRNA:Vinr (has input cactin; part of positive regulation of antimicrobial humoral response; part of negative regulation of proteasomal ubiquitin-dependent protein catabolic process; has input UniProtKB:O36966; part of detection of virus) PMID:31917956

GO term: protein binding
Binding to a protein.
Identifier: GO:0005515
Synonyms: protein amino acid binding
Parent terms: is a binding
Child terms with annotated genes: SNARE binding (45); G-protein alpha-subunit binding (5); p53 binding (6); opsin binding (2); signaling receptor binding (213); calmodulin binding (34); lamin binding (3); beta-catenin binding (13); cytoskeletal protein binding (345); transcription factor binding (147); Wnt-protein binding (18); growth factor binding (6); enzyme binding (443); protein domain specific binding (72); cytokine binding (14); clathrin binding (13); cyclin binding (5); GTP-dependent protein binding (3); heat shock protein binding (44); translation initiation factor binding (25); G-protein beta-subunit binding (4); ubiquitin-like protein binding (37); GTPase activating protein binding (8); apolipoprotein binding (3); co-receptor binding (1); histone binding (57); identical protein binding (188); ATP-dependent protein binding (2); SMC family protein binding (1); proteoglycan binding (4); phosphatidylinositol 3-kinase binding (5); insulin binding (2); insulin receptor substrate binding (1); transmembrane transporter binding (5); S100 protein binding (1); alpha-catenin binding (2); dynein light chain binding (17); dynein heavy chain binding (22); dynein intermediate chain binding (34); SMAD binding (9); virion binding (2); protein dimerization activity (337); calcium-dependent protein binding (1); cell adhesion molecule binding (81); protein kinase A binding (11); protein-folding chaperone binding (49); phosphoprotein binding (17); misfolded protein binding (6); dynein light intermediate chain binding (20); translation elongation factor binding (2); proline-rich region binding (1); 14-3-3 protein binding (4); hedgehog family protein binding (4); scaffold protein binding (3); cullin family protein binding (18); SOCS family protein binding (1); modification-dependent protein binding (23); glycosylated region protein binding (1); extracellular matrix protein binding (2); splicing factor binding (1)
